# MDM2/MDM4 family protein binding

Organism: Rattus norvegicus
Source: Gene Ontology annotations
Aspect: molecular function
Evidence codes: IEA electronic annotation; IPI physical interaction; ISO sequence orthology

Binding to a member of the MDM2/MDM4 protein family, comprising negative regulators of p53.

Genes annotated directly (7):
- Tp53 (tumor protein p53): enables, IPI with Mdm2 PMID:23941874; IEA; ISO
- Rpl37l4 (ribosomal protein L37 like 4): enables, IEA
- Ppara (peroxisome proliferator activated receptor alpha): enables, IPI with Mdm2 PMID:19103650
- Rpl37l2 (ribosomal protein L37 like 2): enables, IEA
- Tp63 (tumor protein p63): enables, IEA; ISO
- Bcl2l1 (Bcl2-like 1): enables, IPI with Mdm2 PMID:17060322
- LOC120097744 (60S ribosomal protein L37-like): enables, IEA

Genes annotated directly: enables, ISO (10):
Psme3, Rps15, Rps20, Cdk5rap3, Cdkn2a, Rpl37, Rfwd3, Tp73, Marchf7, Rpl37l1

Identifier: GO:0097371
Parent terms: is a protein binding
